Organism: Drosophila melanogaster
Source: FlyBase phenotype annotations (phenotypic class, or the anatomical structure affected)

Genes whose perturbation gives this phenotype (1):
- kug (kugelei): kug<N103-2> PMID:39055932; kug<ΔICD.3xGFP> PMID:39055932

Phenotype: adult olfactory receptor neuron Or69a
Adult olfactory receptor neuron (ORN) that expresses Or69a (A and B transcripts) (Benton et al., 2025). Its dendrite transduces signals from antennal basiconic sensillum ab9 and it responds to a range of pheromonal and plant matter olfactory stimuli (Benton et al., 2025). It innervates antennal lobe glomerulus D bilaterally, fasciculating with the antennal lobe commissure (Kaur et al., 2019). It develops from an Nba precursor (Benton et al., 2025). There are approximately 25 of these on each side (Benton et al., 2025).
Identifier: FBbt:00067034
Synonyms: adult ORN Or69a; odorant receptor neuron D; ORN (Or69aA/aB); ORN ab9A; ORN ab9X; ORN_D
Parent terms: is a antennal olfactory receptor neuron of basiconic sensillum; is a bilateral antennal lobe receptor neuron; is a adult pheromone-sensing neuron
